untitled
Mus musculus, PANTHER Pathway, Enrichment Map gene sets

Identifier: P00019
Note: members projected from human orthologs

Genes (57):
Adcy1, Adcy10, Adcy2, Adcy3, Adcy4, Adcy5, Adcy6, Adcy7, Adcy8, Adcy9, Akt1, Akt2, Akt3, Araf, Edn1, Edn2, Edn3, Ednra, Ednrb, Gna11, Gna14, Gnal, Gnaq, Gucy1a1, Gucy1a2,
Gucy1b1, Itpr1, Itpr2, Itpr3, Map2k1, Map2k2, Mapk1, Mapk3, Nos3, Pla2g4a, Plcb1, Plcb2, Plcb3, Plcb4, Prkaca, Prkacb, Prkar1a, Prkar1b, Prkar2a, Prkar2b, Prkca, Prkcb, Prkcd, Prkce, Prkcg,
Prkch, Prkci, Prkcq, Prkcz, Prkg1, Prkg2, Raf1
